Organism: Canis lupus familiaris
Source: Gene Ontology annotations
Aspect: biological process
Evidence codes: IBA biological aspect of ancestor; IEA electronic annotation

Genes annotated directly (3):
- BTK (Bruton tyrosine kinase): involved in, IEA
- CD19 (CD19 molecule): involved in, IEA
- PPP2R3C (protein phosphatase 2 regulatory subunit B''gamma): involved in, IBA

Further genes annotated to more specific terms (62):
A0A8I3PIW2, A0A8I3RXZ7, AHR, AKIRIN2, ATM, ATP11C, BANK1, BCL2, BMI1, BST1, CD22, CD27, CD38, CLCF1, DDRGK1, EPHB2, FOXJ1, GPR183, HMCES, IKZF3, IL10, IL4, IL6, INPP5D, IRS2,
KMT5C, MAD2L2, MIF, MLH1, MMP14, MSH2, MZB1, NFAM1, NFATC2, NOD2, PARP3, PAXIP1, PCID2, PTPRC, RC3H1, RIF1, SAMSN1, SASH3, SFRP1, SHLD1, SLAMF8, SPI1, SUPT6H, SYK, TFRC,
TGFB1, TLR9, TNFRSF13B, TNFRSF13C, TNFRSF21, TNFSF13, TNFSF13B, TNIP2, TP53BP1, TYROBP, XBP1, ZFP36L1

GO term: regulation of B cell activation
Any process that modulates the frequency, rate or extent of B cell activation.
Identifier: GO:0050864
Synonyms: regulation of B lymphocyte activation; regulation of B-cell activation; regulation of B-lymphocyte activation
Parent terms: is a regulation of lymphocyte activation
Regulates: regulates B cell activation
Child terms with annotated genes: regulation of B cell proliferation (30); regulation of isotype switching (15); regulation of B cell differentiation (16); negative regulation of B cell activation (12); positive regulation of B cell activation (43)
